GO term: 3',5'-cyclic-AMP phosphodiesterase activity
Species: Schizosaccharomyces pombe
Database: Gene Ontology annotations
Description: Catalysis of the reaction: 3',5'-cyclic AMP + H2O = AMP + H+.
Identifier: GO:0004115
Synonyms: 3',5' cAMP-specific phosphodiesterase activity; 3',5'-cAMP-specific phosphodiesterase activity; 3',5'-cyclic-AMP-specific phosphodiesterase activity; adenosine 3',5'-cyclophosphate-specific phosphodiesterase activity; cAMP-specific phosphodiesterase activity; cyclic AMP-specific phosphodiesterase activity
Parent terms: is a 3',5'-cyclic-nucleotide phosphodiesterase activity
Aspect: molecular function
Evidence codes: IBA biological aspect of ancestor; IEA electronic annotation; IGI genetic interaction; IMP mutant phenotype

Genes annotated directly (1):
- cgs2 (dual-specifity cAMP/cGMP phosphodiesterase Cgs2): enables, IMP PMID:21118717; IGI with UniProtKB:P22434 PMID:8392846; IEA; IBA
